GO term: thiomorpholine-carboxylate dehydrogenase activity
Species: Xenopus tropicalis
Database: Gene Ontology annotations
Description: Catalysis of the reaction: NAD(P)+ + thiomorpholine-3-carboxylate = NAD(P)H + 3,4-dehydro-1,4-thiomorpholine-3-carboxylate.
Identifier: GO:0047127
Parent terms: is a oxidoreductase activity, acting on the CH-NH group of donors, NAD or NADP as acceptor
Aspect: molecular function
Evidence codes: IEA electronic annotation

Genes annotated directly (1):
- crym (crystallin mu): enables, IEA
